Mdp1
Mus musculus, miEAA, miRTarBase mature

microRNAs (2):
- mmu-miR-324-3p
- mmu-miR-5125
